positive regulation of ER to Golgi vesicle-mediated transport
Drosophila melanogaster, Gene Ontology annotations

Any process that activates or increases the frequency, rate or extent of ER to Golgi vesicle-mediated transport.

Identifier: GO:1902953
Synonyms: positive regulation of endoplasmic reticulum to Golgi transport; positive regulation of endoplasmic reticulum to Golgi vesicle-mediated transport; positive regulation of ER to Golgi transport; positive regulation of rough endoplasmic reticulum to cis-Golgi transport; positive regulation of rough endoplasmic reticulum to cis-Golgi vesicle-mediated transport; positive regulation of rough ER to cis-Golgi transport
Parent terms: is a positive regulation of intracellular transport; is a regulation of ER to Golgi vesicle-mediated transport
Regulates: positively regulates endoplasmic reticulum to Golgi vesicle-mediated transport
Aspect: biological process
Evidence codes: ISS sequence or structural similarity; NAS non-traceable author statement

Genes annotated directly (7):
- Sec23 (Secretory 23): involved in, NAS PMID:23902691
- Sec13 (Secretory 13): involved in, NAS PMID:23902691
- Sar1 (Secretion-associated Ras-related 1): involved in, NAS PMID:23902691
- Sec31 (Secretory 31): involved in, NAS PMID:23902691
- Sec24AB (Secretory 24AB): involved in, NAS PMID:23902691
- Sec24CD (Secretory 24CD): involved in, NAS PMID:23902691
- PGAP1 (Post-GPI attachment to proteins 1): involved in, ISS

Complexes and other annotated entities (1):
- COPII vesicle coat complex: involved in, NAS PMID:23902691
